Gene set: Autosomal recessive non-syndromic intellectual disability ORPHA:88616
Species: Homo sapiens
Database: Enrichr library Orphanet Augmented 2021
Set type: genes associated with a disease
Resource: http://www.orphadata.org/

Genes (140):
- AARS1 (alanyl-tRNA synthetase 1)
- ABCF2 (ATP binding cassette subfamily F member 2)
- ABL1 (ABL proto-oncogene 1, non-receptor tyrosine kinase)
- AIMP1 (aminoacyl tRNA synthetase complex interacting multifunctional protein 1)
- ALDH18A1 (aldehyde dehydrogenase 18 family member A1)
- ALKBH8 (alkB homolog 8, tRNA methyltransferase)
- AP2B1 (adaptor related protein complex 2 subunit beta 1)
- ARCN1 (archain 1 coat protein complex I subunit delta)
- ATP5F1B (ATP synthase F1 subunit beta)
- B3GALNT2 (beta-1,3-N-acetylgalactosaminyltransferase 2)
- BLTP2 (bridge-like lipid transfer protein family member 2)
- CAND1 (cullin associated and neddylation dissociated 1)
- CANX (calnexin)
- CAPRIN1 (cell cycle associated protein 1)
- CC2D1A (coiled-coil and C2 domain containing 1A)
- CDC23 (cell division cycle 23)
- CKAP5 (cytoskeleton associated protein 5)
- CLIP1 (CAP-Gly domain containing linker protein 1)
- CLTC (clathrin heavy chain)
- COG4 (component of oligomeric golgi complex 4)
- COPA (coat protein complex I subunit alpha)
- COPG1 (coat protein complex I subunit gamma 1)
- CRADD (CARD and death domain containing adaptor protein)
- CRBN (cereblon)
- CUL7 (cullin 7)
- DCPS (decapping enzyme, scavenger)
- DCTN1 (dynactin subunit 1)
- DDB1 (damage specific DNA binding protein 1)
- DDX1 (DEAD-box helicase 1)
- DDX42 (DEAD-box helicase 42)
- DHX30 (DExH-box helicase 30)
- DHX9 (DExH-box helicase 9)
- DROSHA (drosha ribonuclease III)
- DYNC1H1 (dynein cytoplasmic 1 heavy chain 1)
- EDC3 (enhancer of mRNA decapping 3)
- EIF3C (eukaryotic translation initiation factor 3 subunit C)
- EIF4G2 (eukaryotic translation initiation factor 4 gamma 2)
- EIF4H (eukaryotic translation initiation factor 4H)
- ELAC2 (elaC ribonuclease Z 2)
- ELP1 (elongator acetyltransferase complex subunit 1)
- EMC1 (ER membrane protein complex subunit 1)
- EPRS1 (glutamyl-prolyl-tRNA synthetase 1)
- ERI3 (ERI1 exoribonuclease family member 3)
- EXOC7 (exocyst complex component 7)
- EXT2 (exostosin glycosyltransferase 2)
- EZR (ezrin)
- FAF2 (Fas associated factor family member 2)
- FAM168B (family with sequence similarity 168 member B)
- FBXO31 (F-box protein 31)
- FERRY3 (FERRY endosomal RAB5 effector complex subunit 3)
- FMN2 (formin 2)
- FRRS1L (ferric chelate reductase 1 like)
- FUBP3 (far upstream element binding protein 3)
- GANAB (glucosidase II alpha subunit)
- GARS1 (glycyl-tRNA synthetase 1)
- GBF1 (golgi brefeldin A resistant guanine nucleotide exchange factor 1)
- GCN1 (GCN1 activator of EIF2AK4)
- GRIK2 (glutamate ionotropic receptor kainate type subunit 2)
- GTF3C1 (general transcription factor IIIC subunit 1)
- GTF3C4 (general transcription factor IIIC subunit 4)
- HDLBP (high density lipoprotein binding protein)
- HNMT (histamine N-methyltransferase)
- HSP90AB1 (heat shock protein 90 alpha family class B member 1)
- IARS1 (isoleucyl-tRNA synthetase 1)
- IARS2 (isoleucyl-tRNA synthetase 2, mitochondrial)
- IMMT (inner membrane mitochondrial protein)
- IPO9 (importin 9)
- IQSEC1 (IQ motif and Sec7 domain ArfGEF 1)
- KDM5B (lysine demethylase 5B)
- KLC2 (kinesin light chain 2)
- LANCL1 (LanC like glutathione S-transferase 1)
- LARS1 (leucyl-tRNA synthetase 1)
- LINS1 (lines homolog 1)
- LMAN2L (lectin, mannose binding 2 like)
- LRPPRC (leucine rich pentatricopeptide repeat containing)
- MAN1B1 (mannosidase alpha class 1B member 1)
- MARS1 (methionyl-tRNA synthetase 1)
- MBOAT7 (membrane bound acylglycerophosphatidylinositol O-acyltransferase MBOAT7)
- MBTPS1 (membrane bound transcription factor peptidase, site 1)
- MED23 (mediator complex subunit 23)
- MED25 (mediator complex subunit 25)
- METTL23 (methyltransferase 23, arginine)
- MORF4L2 (mortality factor 4 like 2)
- NARS1 (asparaginyl-tRNA synthetase 1)
- NDST1 (N-deacetylase and N-sulfotransferase 1)
- NOMO1 (NODAL modulator 1)
- NONO (non-POU domain containing octamer binding)
- NSUN2 (NOP2/Sun RNA methyltransferase 2)
- NUDCD3 (NudC domain containing 3)
- NUP133 (nucleoporin 133)
- NUP188 (nucleoporin 188)
- NUP205 (nucleoporin 205)
- PAIP1 (poly(A) binding protein interacting protein 1)
- PGAP1 (post-GPI attachment to proteins inositol deacylase 1)
- PIGC (phosphatidylinositol glycan anchor biosynthesis class C)
- PIP5K1A (phosphatidylinositol-4-phosphate 5-kinase type 1 alpha)
- POLR2B (RNA polymerase II subunit B)
- POLR3A (RNA polymerase III subunit A)
- POMGNT1 (protein O-linked mannose N-acetylglucosaminyltransferase 1 (beta 1,2-))
- PPME1 (protein phosphatase methylesterase 1)
- PPP2R1A (protein phosphatase 2 scaffold subunit Aalpha)
- PPP2R5D (protein phosphatase 2 regulatory subunit B'delta)
- PPP5C (protein phosphatase 5 catalytic subunit)
- PRPF8 (pre-mRNA processing factor 8)
- PRSS12 (serine protease 12)
- PSMD1 (proteasome 26S subunit, non-ATPase 1)
- PSMD3 (proteasome 26S subunit, non-ATPase 3)
- RSRC1 (arginine and serine rich coiled-coil 1)
- SARS1 (seryl-tRNA synthetase 1)
- SF3B2 (splicing factor 3b subunit 2)
- SF3B3 (splicing factor 3b subunit 3)
- SLC45A1 (solute carrier family 45 member 1)
- SNAP47 (synaptosome associated protein 47)
- SND1 (staphylococcal nuclease and tudor domain containing 1)
- SNRNP200 (small nuclear ribonucleoprotein U5 subunit 200)
- SSRP1 (structure specific recognition protein 1)
- ST3GAL3 (ST3 beta-galactoside alpha-2,3-sialyltransferase 3)
- STIP1 (stress induced phosphoprotein 1)
- SUN1 (Sad1 and UNC84 domain containing 1)
- TECR (trans-2,3-enoyl-CoA reductase)
- TNIK (TRAF2 and NCK interacting kinase)
- TP53BP1 (tumor protein p53 binding protein 1)
- TRAPPC9 (trafficking protein particle complex subunit 9)
- TRIM37 (tripartite motif containing 37)
- TSR1 (TSR1 ribosome maturation factor)
- TUSC3 (tumor suppressor candidate 3)
- UBA1 (ubiquitin like modifier activating enzyme 1)
- UBAP2L (ubiquitin associated protein 2 like)
- UBE3C (ubiquitin protein ligase E3C)
- UBFD1 (ubiquitin family domain containing 1)
- UBQLN1 (ubiquilin 1)
- USP22 (ubiquitin specific peptidase 22)
- USP5 (ubiquitin specific peptidase 5)
- VCP (valosin containing protein)
- WASHC4 (WASH complex subunit 4)
- XPO5 (exportin 5)
- XPOT (exportin for tRNA)
- YWHAQ (tyrosine 3-monooxygenase/tryptophan 5-monooxygenase activation protein theta)
- ZC3H14 (zinc finger CCCH-type containing 14)
- ZFR (zinc finger RNA binding protein)
